Organism: Homo sapiens
Source: miEAA, NPInter mature

microRNAs (4):
- hsa-miR-142-3p
- hsa-miR-5590-3p
- hsa-miR-6835-3p
- hsa-miR-877-3p

microRNA set: AE000661.37
